GO term: dATP binding
Species: Rattus norvegicus
Database: Gene Ontology annotations
Description: Binding to dATP, deoxyadenosine triphosphate.
Identifier: GO:0032564
Parent terms: is a adenyl deoxyribonucleotide binding; is a anion binding
Aspect: molecular function
Evidence codes: IDA direct assay; IEA electronic annotation

Genes annotated directly (4):
- H1f4 (H1.4 linker histone, cluster member): enables, IDA PMID:9109385
- Hsp90aa1 (heat shock protein 90 alpha family class A member 1): enables, IDA PMID:12755697; IEA
- Hsp90ab1 (heat shock protein 90 alpha family class B member 1): enables, IDA PMID:12755697; IEA
- St13 (ST13, Hsp70 interacting protein): enables, IDA PMID:9183013
